Organism: Homo sapiens
Source: Rat Genome Database disease ontology annotations
Evidence codes: IAGP association of genotype and phenotype

Genes annotated directly (9):
- DDX3X (DEAD-box helicase 3 X-linked): IAGP from ClinVar PMID:22722829
- DNMT3A (DNA methyltransferase 3 alpha): IAGP from ClinVar PMID:27543768
- GPS2 (G protein pathway suppressor 2): IAGP from ClinVar PMID:22820256
- KDM6A (lysine demethylase 6A): IAGP from ClinVar PMID:22722829; IAGP from ClinVar PMID:27993330
- KMT2C (lysine methyltransferase 2C): IAGP from ClinVar PMID:21163964
- PTEN (phosphatase and tensin homolog): IAGP from ClinVar PMID:10866302
- SMARCA4 (SWI/SNF related BAF chromatin remodeling complex subunit ATPase 4): IAGP from ClinVar PMID:27993330
- TBR1 (T-box brain transcription factor 1): IAGP from ClinVar PMID:26578866
- ZIC1 (Zic family zinc finger 1): IAGP from ClinVar PMID:27993330

Disease: medulloblastoma non-WNT/non-SHH group 4
A medulloblastoma non-WNT/non-SHH that is characterized as a molecular subtype by the absence of MYC amplifications and TP53 gene mutations, while chromosome 17 abnormalities may be present.
Identifier: DOID:0080708
Parent terms: is a medulloblastoma non-WNT/non-SHH
